impaired
Homo sapiens, Harmonizome dataset GeneRIF Biological Term Annotations

Set type: biological term
Association: gene-biological term associations from literature-supported statements describing functions of genes
Measurement: association by literature curation

Genes (1145):
PIAS4, HMGB1, MN1, SNCA, SMAD4, IGFBP1, GNAS, CDH1, BANF1, UCHL3, IFNL4, DDR1, PTPN11, GJB2, P2RX7, CCDC88A, INHA, FGG, USP26, LEPROTL1, MED12, NEK4, LHCGR, POLG, WWC1,
EP300, NUCB2, MTTP, HSPA5, MDM2, GCDH, LDLR, UMOD, APOC1, YWHAG, CORIN, CA4, RPL11, BACE1, COL16A1, CTNS, F2, CYP24A1, KLHL41, DOT1L, COPS5, RELN, MFN1, DGUOK, CREB1,
XIAP, AMH, VASP, PROC, ANXA2, ITGA2B, PXN, TRPC6, ELAVL1, C4BPA, VWF, ANGPT1, PSME2, HR, RUNX1, ATG16L1, ID3, IFNG, CARD11, SYN1, F5, BCAR1, HAVCR2, INSR, SLC44A1,
MET, CXCL13, LRP6, MUTYH, SMAD3, GYS1, PLAUR, ACACA, ACE, RS1, VPS33B, MAP2K6, NFATC1, ITGB4, CLDN4, DGKZ, BGLAP, FTO, SLC10A2, AFP, RYR1, HGF, DIO2, IL15, IL18,
IRF6, FOXM1, PLIN1, SLC4A2, KDR, CLCN5, CXCR6, ADAM10, CAMK2G, SLC38A3, DGKB, CHIT1, NCOR2, MICA, MAPK8, HNF1A, NEWENTRY, PGM1, CCL2, MYOC, ICOSLG, FN1, CDKN2A, FLG, MPST,
AGFG1, HRH3, SRC, CX3CL1, ITPR2, ENPP1, SHOC2, KLF3, FGF23, STMN1, SH2D1A, APP, SKIL, MED25, SMURF1, SLC44A2, MIR135B, MC2R, KCNJ5, WIF1, CELA3B, TGFB1I1, SKP1, ABCB11, CD34,
MYD88, CEP192, MPO, TPT1, GCM2, AHSG, AHSP, CYP2D6, PIK3CG, PLG, NFKB2, AKT3, ITGB2, IAPP, GCHFR, BTK, MOV10, IL18RAP, TNFSF10, PTGS2, FHL2, FLI1, EIF3A, CRYGC, TGM1,
UGT1A1, LTA, IFNB1, OXT, ADRB2, IDH1, PTTG1, RAC1, PODXL, PTEN, COQ2, GLB1, BIRC5, FBXO32, BMPR2, PRDX1, ARAP3, NF2, SKI, UGT1A6, RRM2B, LPL, CAV3, DIO3, STAT3,
PSEN1, BOLL, LMNA, TRPM6, SERPINF1, BRCA1, AIRE, GJA1, LGALS3, USH2A, PLAU, TRAF3, PIP4K2A, GSTM1, PYY, ENPP2, CXCR4, NBN, MKNK1, KRT8, HFE, PGM3, VPS45, CDKN2B, STAT2,
APOA5, HLA-DOA, REL, PDX1, IL6ST, SLC1A5, CYBB, ATF3, LGALS9, EDNRA, RPS19, MBL2, NFE2L2, CD9, IGF2, MTNR1B, STAT5A, GAD1, GGT1, ERBB2, CGA, RBP3, EDEM1, MSLN, COL17A1,
F8, GATA3, ANXA5, TBC1D4, KRT10, SERPINA12, CCM2, PIK3CB, MIR130A, COL18A1, ADAMTS13, VAPB, SIRT1, LTBP4, PAIP1, F7, SHC1, TRIB2, CCND1, MRC2, SOD2, RBP4, MC4R, HTT, IL12A,
STAT5B, MGA, AQP5, MIR506, PNPLA2, PROS1, SLC16A1, TRD, ATP7A, UCP3, SHBG, FCGR3B, STX11, PLAT, RXRA, ADRA2B, KRAS, INS, LEP, TNF, DRD4, SOX11, FUT9, ABCA1, HHIP,
IL6R, HSD11B2, CCL3, ELK1, TLR4, VIPR2, NRAS, SPHK1, CD36, FXN, CCR5, SQSTM1, HK1, SMARCE1, ELN, LAIR1, HDAC4, DKC1, PCSK9, MLH1, NLRP3, HIF3A, CTSD, HIF1AN, APOA4,
NOD2, KLK1, MTHFR, TBXA2R, DPP4, PPARD, EID1, BCAS3, ATP13A2, GHRL, STMN3, UNC93B1, S100B, IPO5, PLA2G6, MYB, SLC6A2, AADAC, TACR3, HIF1A, MMP14, RETN, SLC5A1, DKK1, DLK1,
CYP1A1, GOLGA2, WDR11, ADIPOR1, FOXO3, SLC6A4, KIR2DL2, MSX1, ESR1, COPS8, PSEN2, FGF2, PCSK1, PLK1, CALCRL, FOXP3, VDR, B3GAT1, C3, IL2, SPIN1, MFN2, CNR1, MIR1290, RBL2,
THRB, TSPY1, PAX4, PRKCI, IL16, G6PC2, NEDD9, LEPROT, SCN1A, IDO1, CEP152, GAA, SOX18, IGFBP2, SLC7A3, MICB, BCL2L14, GTF2H2, CCAR2, HDAC1, HRAS, APOO, VIPAS39, CTLA4, PINK1,
PSMB10, KCNQ4, ADD1, CDKN1A, THOC5, AGO2, CXCL8, CYP11B1, FCGR2B, TARDBP, NAMPT, MIR126, IGFALS, SOST, KAT2B, MGP, IRS2, SHOX, LCAT, TP53BP2, DAO, POLR1H, TLR5, ATP2A1, CAPN10,
TRG, TYROBP, SAMD4A, NRG1, DAXX, PRKCD, CASP8, TOMM40, PSMB8, IL7R, CCKAR, GNE, KCNMA1, DDX24, ATM, MAPRE2, XPO5, DIABLO, SH2B3, HTR2A, KHDRBS1, CYP17A1, WT1, F12, PAEP,
TIMP2, BDKRB2, SP4, BCL2, RELA, ENPP7, ICAM1, FGB, COLQ, GLRA1, IL1RN, BTC, SLC22A5, CD28, PPARA, ITGAM, PRDM1, RPS6KB1, PRKACA, SLC34A2, HIPK2, FAS, CPOX, TLR6, PEX6,
JAK3, MC1R, NT5C3A, CDY1, CTCFL, AHR, HAMP, PTOV1, BPI, EEF1B2, ADORA2A, MTR, CD86, CDKAL1, ECHS1, CTF1, AKT2, TENT5C, PDGFA, PTPN6, ST14, TNFSF11, TGFB1, AQP2, GPX3,
GCK, IL23R, FBXO4, KMT2A, CFTR, TM6SF2, CYP3A4, HSPA9, LOX, ADD2, TET2, DNM1L, PRKN, IDH2, SLURP1, KCNQ1, GRIN1, SLC6A3, ADAR, MMP1, NKX2-5, MIR21, MGAT5, HTATIP2, VCP,
CRADD, MS4A1, PPARGC1A, CRB1, LEPR, FKBP5, PDGFRB, SELENOT, SMPD2, EIF5A, TCF12, HTRA2, GATA6, JAK2, RIGI, RET, CRYAB, SPINK5, CSMD1, CASP9, PLCG1, CUL1, IL17A, KCNJ8, PKM,
NFKB1, HPSE, TNS1, IKBKG, ADIPOQ, EPAS1, RUNX2, PIK3CA, CPB2, RAB27A, MIR34A, LCP1, FOXC2, A2M, TRAF4, IFNGR1, HTR3A, IL7, OLA1, BST2, HPRT1, PSMB9, MIR27A, UQCRC2, SOCS3,
AGT, PRL, RYR3, VSX1, GDF5, NFYC, YY1, PGF, ADSL, BDNF, DYRK2, NDUFS1, TFPI, FBXW7, GGCX, LIG3, CREBBP, NPC1, AICDA, TLR8, SST, TSHR, CLDN2, CD209, BAX,
POLB, LCN2, GYG1, HRC, CHRM3, PNPLA3, PSMD4, ITGA3, DYSF, FPR1, LNPEP, NDE1, AKT1, ABCC8, STK4, ABCC11, ID2, TRPV1, MED23, CLIP1, BRCA2, INHBA, ZIC3, PGRMC1, ADAM33,
TAGLN, IL4, FYB1, CTCF, NOX4, CR1, GCG, CTSB, CD70, TNDM, CREM, EDN1, NDEL1, BHMT, NEIL2, TGM3, EIF3F, FOXO1, HHEX, SCN9A, MSTN, RB1, PF4, IER3, CASP3,
FLT1, SLCO1B1, PRKCZ, HSD17B10, CXCL12, MIR223, PRODH, KLF11, TNRC6A, HNRNPA2B1, SMPD3, CLCN1, RAP1A, IGHM, HMGA1, DEFB4A, CD40LG, RARB, CNR2, PLA2G7, DBH, APH1A, IL1B, GAB3, APOA1,
IL6, P2RY12, FOXC1, SLC25A5P8, MAFA, EEF1A1, IRF5, ATP1A2, HAND1, BCHE, TCF7L2, ITGB3, NOTCH1, GSK3A, RPH3A, LRP5, ERAP1, BCAT1, PPP1CA, PPY, RHO, ACAT2, MIR214, MIR17, PRDX2,
ERVW-1, FSHB, LDB3, DNMT1, BMP2, KRT18, IGF1, FGF16, AQP1, FGF19, LCK, VHL, PTK2, KCND3, TRAF1, F2RL1, HSP90AA1, FOXP2, PTGIR, NOS2, BMP4, FBLN1, CEBPA, LY96, EPO,
TLR2, SLC26A4, DNMT3B, MPL, SPI1, LILRB4, FGF9, ATP2A2, PDGFRA, CASR, ADAMTS2, LRP2, PAX6, F13A1, JPH2, GSTT1, CLDN7, MIR27B, MAPK1, TSC2, CD244, VPS13C, HMOX1, DEFA1, DNMT3L,
GHSR, BAIAP2, LRRK2, KCNJ11, APH1B, MIR145, HSPB1, TLR1, F11, KLRA1P, PALB2, OCLN, CETP, BIN1, PDCD1, FMO3, G6PD, KCNH2, FH, POGLUT1, PTGDS, PEX1, MIR708, HSPG2, GCH1,
PDK4, UCN, LAG3, JUP, TRPC4, KL, DSG2, TNFRSF1A, MIR221, MED1, SOX9, CYP11B2, IGF2BP1, PLK4, PARK7, SEC23A, ENTPD1, PRKCE, CANX, PLA2G4A, PTPN22, HDAC7, CLEC7A, IL22, STAT1,
HP, CAT, CD83, JUNB, SCNN1A, CLEC4M, CDC42, THBS1, POLE, PQBP1, USF2, SLC22A1, DEAF1, TNFAIP6, TUBB2B, PAK1, ABCC4, MTA1, SLC46A1, DOCK8, PRC1, C1QBP, VEGFA, ID1, SAMHD1,
EZR, CKB, RLBP1, NR1H2, CXCR2, CYP2B6, CHEK1, TNFRSF13B, APOE, IFNA1, DISC1, THBD, SHH, SFTPD, FANCD2, VASH1, FANCA, HLA-DOB, CALB2, NOD1, MICU1, LIF, IL10, ADCYAP1R1, OTUB1,
CST3, WNT5A, CTSL, FTMT, HSPA8, CTNNB1, MEN1, DGKA, IGFBP3, PTX3, MMP2, IL12B, IGF1R, IL27, ANXA8, SMPD1, IRS1, HLA-B, KLRK1, TPH1, DHX29, G0S2, OR2J3, PARP1, MAP3K5,
CD163, APOC3, GIP, ORAI1, HBEGF, NPPA, GH1, MT-TH, UPF2, TFB1M, ATP1B2, SGMS1, BMP15, UNC13D, PDCD10, DRD2, ANKH, SLU7, MAPT, NCAM1, MYC, ABCC2, ZFPM2, RUNX3, SDHA,
TIAL1, PHF10, DIAPH1, SUOX, TLR9, H2AX, MRE11, MRAP, SPP1, KCNQ3, HSPD1, GAP43, MAPKAPK2, PFKFB3, CDK1, TFF2, LGALS13, CCN3, RHOA, FOXA2, ITGAL, PIAS3, SERPINC1, PHOX2B, NR3C1,
NPY, CFI, TP73, UCP2, MAPK14, ACSM3, WRN, CTTN, SMAD2, CYP7A1, PSMB11, FMR1, CAPN1, SLCO1B3, SLC2A2, GAD2, LIPE, CHFR, CRYAA, KLK3, TNFSF18, ADCY5, REN, FUS, CD274,
TYMS, NLK, PIK3R1, ARHGAP24, NQO1, RBPJ, STXBP2, FRA6E, SLC30A8, INPPL1, CTH, YBX2, HSPA4, HSD11B1, HNF4A, SOD3, RAG2, MECP2, ENHO, FABP1, CES1, CD8A, NOS3, CTNND1, BMPR1B,
GHR, MTRR, EPB42, STUB1, S1PR1, GSK3B, TXN, S100A1, SFTPC, MGMT, ITGB1, SLC4A1, ERBB3, UGDH, GCLC, FASN, HBB, PON2, C5, USP7, MTOR, SOCS1, HSPA1A, BMPR1A, CRP,
RANBP9, SLC22A6, HLA-G, NOX5, CACNA1C, MAPK3, LIG1, SERPINB5, NCR3, CACNA1A, HIC1, PSME1, CBLIF, CYP19A1, IL1R1, HOXA1, ASPH, HNRNPA1, ANK1, PHKA1, GSTP1, DMBT1, GZMB, LTF, CD4,
PPARG, FASLG, SCN5A, SLC12A1, FFAR1, LMO2, ATP4B, CPT1A, NDUFS7, SOD1, FYN, XBP1, EGFR, NPPB, PNPLA6, PIP4K2B, TRIM50, CXCR5, GDF9, NSUN2, THY1, MIR191, ITGA6, ANTXR1, PBX1,
CXCR3, ZAP70, ITLN1, CHEK2, TREM2, CHRNA7, MIR146A, TGM2, ARNT, STAT6, ZYX, VCAM1, DPYSL2, SLC17A5, AR, WAS, CCDC6, GABRG2, LIPT1, SP1, CLDN18, TYK2, IL2RA, SP110, TLR7,
TNFRSF6B, TOR1A, CFH, E2F1, BRAF, GLI3, PLTP, TP63, TLR3, ALDH5A1, TP53, PON1, EIF2AK2, TRH, ALDH2, KIT, ANGPT2, C5AR1, MAP3K21, MTFMT, PEBP1, PCNA, KDM5B, CASP14, CAMK2A,
TERT, SLC3A2, UCP1, SCD, PRF1, NOS1, GNB3, GNPTAB, RALBP1, F9, SERPINE1, ZEB1, CD44, PROM1, RAB7A, MAS1, MIR425, CRHR1, APOB, TNNT2, CRH, FGA, ITIH1, NPAS3, AVP,
LAMP2, SLC19A2, ARHGEF11, HOXB4, CD79A, APC, SPOP, PRDX5, DNM2, FLT3, CD40, CCK, CHD8, KIN, COMT, HBA1, ATP1A3, ESR2, F3, IRAK1
